Organism: Homo sapiens
Source: Probes & Drugs

Targets (32):
- ABL1 (ABL proto-oncogene 1, non-receptor tyrosine kinase): biochemical pActivity 7.21
- ABL2 (ABL proto-oncogene 2, non-receptor tyrosine kinase): biochemical pActivity 7.11
- ACAD10 (acyl-CoA dehydrogenase family member 10): biochemical pActivity 5.61
- ACVR1 (activin A receptor type 1): biochemical pActivity 6.92
- ACVR1B (activin A receptor type 1B): biochemical pActivity 6.37
- AURKA (aurora kinase A): inhibitor; biochemical pActivity 10.19; cellular pActivity 9.27; drug target
- AURKB (aurora kinase B): biochemical pActivity 7.82
- AURKC (aurora kinase C): biochemical pActivity 7.92
- BCR (BCR activator of RhoGEF and GTPase): biochemical pActivity 7.96
- DDR1 (discoidin domain receptor tyrosine kinase 1): biochemical pActivity 5.92
- EPHA2 (EPH receptor A2): biochemical pActivity 6.7
- FER (FER tyrosine kinase): biochemical pActivity 5.81
- FRK (fyn related Src family tyrosine kinase): biochemical pActivity 6.14
- INCENP (inner centromere protein): biochemical pActivity 7.82
- IRAK1 (interleukin 1 receptor associated kinase 1): biochemical pActivity 5.8
- IRAK3 (interleukin 1 receptor associated kinase 3): biochemical pActivity 7.62
- JAK2 (Janus kinase 2): biochemical pActivity 7.6
- LIMK1 (LIM domain kinase 1): biochemical pActivity 5.29
- MAP4K2 (mitogen-activated protein kinase kinase kinase kinase 2): biochemical pActivity 5.73
- MAPK10 (mitogen-activated protein kinase 10): biochemical pActivity 5.51
- MAPK8 (mitogen-activated protein kinase 8): biochemical pActivity 5.94
- PLK4 (polo like kinase 4): biochemical pActivity 6.74
- PTK2B (protein tyrosine kinase 2 beta): biochemical pActivity 6.46
- PTK6 (protein tyrosine kinase 6): biochemical pActivity 6.08
- RET (ret proto-oncogene): biochemical pActivity 6.41
- STK10 (serine/threonine kinase 10): biochemical pActivity 5.96
- STK3 (serine/threonine kinase 3): biochemical pActivity 5.64
- STK4 (serine/threonine kinase 4): biochemical pActivity 5.62
- TEC (tec protein tyrosine kinase): biochemical pActivity 6.15
- TGFBR1 (transforming growth factor beta receptor 1): biochemical pActivity 5.77
- TNK1 (tyrosine kinase non receptor 1): biochemical pActivity 8.22
- TNK2 (tyrosine kinase non receptor 2): biochemical pActivity 6.33

Compound: MK-5108
